Organism: Homo sapiens
Source: Harmonizome dataset CCLE Cell Line Gene Expression Profiles
Set type: cell line
Association: gene-cell line associations by differential expression of gene across cell lines
Measurement: gene expression by microarray

High expression (174):
KRTAP2-4, KRTAP2-1, LSAMP-AS1, NR1D1, MELTF, TICAM1, KRTAP4-1, NT5DC4, SLC41A3, ATP8A2, KRTAP1-3, COX6B2, KRT23, DNTTIP1, KRT12, RTEL1, PLEKHM1, ZBED2, ZDHHC9, IFNL2, KRTAP3-3, KRTAP2-2, GET4, SAP30BP, MLX,
CIMIP1, KRTAP3-2, WFDC10B, CALB1, TRIM29, LINC00113, KLHL21, BCL2L15, SERP2, CDA, KRT20, UCA1, TNFAIP1, ATG9B, DUSP14, SH3TC2, IFNL1, BAIAP2, KRTAP3-1, TCHH, IL23A, DDX60L, LINC02912, RNF39, CD163,
PADI1, RPTN, UBC, KPNA4, HDAC9, SLC6A20, VTI1A, C4BPB, EDDM3B, ZMIZ2, EZR, SPDYA, ARHGAP27, LLGL2, DHX8, UBR4, STYXL2, KRTAP4-7, ASB7, KRT6B, CUEDC1, LINC00460, WBP2, SAV1, ARL14,
SIRT7, FUT2, C1orf116, LINC01558, KLK6, SDR16C5, CLOCK, TBC1D23, IFNB1, ZNFX1, ELF4, TMEM51-AS1, TPRA1, HLA-F, KRTAP1-1, CDHR3, KRT31, MMP20, CSF2, MAEA, DNAH12, CNKSR1, ADAMTS14, SLCO1B1, RSPH3,
TRIM47, KLK7, ADAM8, TRAPPC14, C15orf62, LDLR, WFS1, ROBO4, PLSCR2, COBL, ADAM32, VMA12, GGA3, PBX4, PLEKHG3, LEMD1, BECN1, ANO2, ASB6, CCDC93, TH, CST7, CWC25, IFI27, SPTBN5,
ZGPAT, WIPF2, INF2, KRT80, RBP1, LSMEM1, COG5, ARL4D, MKRN1, GLIS3-AS1, WNT10A, NMT1, GIPC1, BATF2, ZBTB20, LASP1, SLCO1B3, ZNF185, RAB7A, ABLIM2, MOSPD1, DNAJB6, COASY, GRN, SOX30,
PTPRH, ULBP2, CDKN2B, NBR1, PARP12, DNAI4, GSDMB, DNAJC5, VPS11, PFKFB2, HOXB7, DNAJB1, KRTAP4-12, GALNT5, NTSR1, GALC, HOXB8, IDH3B, PFKFB1, SH3RF2, LINC00479, QTRT2, MB21D2, TMEM154

Low expression (206):
SFXN2, CD80, BCL7A, ERN1, ACADL, FAM99B, ZNF445, LOC100506258, FAM218A, SLC5A10, SGCZ, TCAP, LCN8, PPP1R3A, SLC7A13, LOC284632, MAGEA4, FECH, ZNF461, GRM1, ABCB4, KNDC1, SLC26A8, SH2D6, LOC388780,
FAM135B, OR51E1, TOP2B, EBF2, LOC100505932, SMTNL2, OR51B6, APPL1, ABHD16B, SPMAP2, PLPPR3, LINC00242, KDM5A, CAPN13, LPO, ZNF837, LOC100128239, EMID1, KLHL14, GSX1, ADGRB1, CNBD1, CERS1, CIB2, ARPP21,
RPGRIP1, SCN4B, FGFBP3, STMP1, NKX2-8, ACTL7B, ABCG5, SCARA5, TLX3, INSL4, ITLN1, ACRBP, ANO5, LOC100506351, EXOC3-AS1, RBSN, GAB4, FAM181B, NYAP1, EBF4, TTTY10, CHAT, GTF2A1, TMEM213, ASTN1,
SOD1, KRT84, MYO18B, PDE6A, STOM, LRFN2, LRRK2, PPEF2, LOC100130219, ROR2, SIGLEC1, CYP2A6, WWC2-AS2, WRN, TAS2R16, TIA1, PRKCB, PRMT7, FCGBP, LINC00685, LUZP2, KIF26B, NCAN, BDH2, CYP2B7P,
DENND10P1, MYO1H, FKBP7, LOC149373, ADORA2A-AS1, TMEM151B, VCAM1, NODAL, PART1, ELSPBP1, PAPOLB, ZDHHC17, ZNF425, OR2H2, SMAD9, ECM2, GPR62, MVB12B, ZHX1, DTD2, VGF, GUCA1A, FAM66C, LANCL1, ZNRF1,
SCAF4, SLCO6A1, YY2, XXYLT1, CASP16P, THOC1, LOC727924, TP53I11, PFAS, ASPN, PNPLA7, LOC100507403, HMBOX1, SCML2, HAAO, KRT79, NCOA1, N4BP2, SHISAL2A, LOC284950, GPR27, CAPN7, MRPS21, APCS, GPR85,
RPRML, TMED8, XPC, ST6GALNAC6, SERPINA4, KRABD1, TMEM196, SPATA31D1, KCNK9, LOC100506286, TBATA, KCNQ3, EIF1B, HDIP1, CRB1, ACADSB, MPPED2, MED12L, TNFRSF17, ARHGAP20, RET, ZNF496, KLF15, CAND1, HAGLR,
ZP2, ZP1, NKG7, IGLV7-43, TBX2, USP51, CHST10, FREM3, MIR4500HG, SLCO2B1, PPFIA4, C9orf50, OGG1, PTH, SMCO3, PRNT, SAMD1, PDHB, GPR37L1, ZNF37A, ZNF831, LOC100289092, LY6G6D, GAMT, ATP6V1B1,
CRHBP, F13A1, C3orf36, LOC90784, AURKC, NANOS2

Gene set: SNU1197
cell line derived from large_intestine (Cancer Cell Line Encyclopedia)
